Gene list: mir1206
Organism: Homo sapiens
Source: Harmonizome dataset GeneRIF Biological Term Annotations
Set type: biological term
Association: gene-biological term associations from literature-supported statements describing functions of genes
Measurement: association by literature curation
microRNA 1206. microRNAs (miRNAs) are short (20-24 nt) non-coding RNAs that are involved in post-transcriptional regulation of gene expression in multicellular organisms by affecting both the stability and translation of mRNAs. miRNAs are transcribed by RNA polymerase II as part of capped and polyadenylated primary transcripts (pri-miRNAs) that can be either protein-coding or non-coding. The primary transcript is cleaved by the Drosha ribonuclease III enzyme to produce an approximately 70-nt stem-loop precursor miRNA (pre-miRNA), which is further cleaved by the cytoplasmic Dicer ribonuclease to generate the mature miRNA and antisense miRNA star (miRNA*) products. The mature miRNA is incorporated into a RNA-induced silencing complex (RISC), which recognizes target mRNAs through imperfect base pairing with the miRNA and most commonly results in translational inhibition or destabilization of the target mRNA. The RefSeq represents the predicted microRNA stem-loop. [provided by RefSeq, Sep 2009] (NCBI Entrez Gene Database, 100302170)

Genes (3):
MIR206, MIR1206, ADAR
